# autosomal dominant osteopetrosis 2

Organism: Mus musculus
Source: Rat Genome Database disease ontology annotations
Evidence codes: IAGP association of genotype and phenotype; ISO sequence orthology

An osteopetrosis characterized by autosomal dominant inheritance of sclerosis predominantly involving the spine, the pelvis, and the skull base, bone fragility and dental abscesses that has material basis in mutation in the CLCN7 gene on chromosome 16p13.

Genes annotated directly (1):
- Clcn7 (chloride channel, voltage-sensitive 7): IAGP from MouseDO; ISO from OMIM; ISO from ClinVar PMID:11741829

Identifier: DOID:0110938
Synonyms: Albers-Schonberg osteopetrosis; autosomal dominant osteopetrosis type 2; autosomal dominant osteopetrosis, type II; OPTA2
Parent terms: is a autosomal dominant disease; is a spinal disease; is a osteopetrosis
